Gene set: LXF289_LUNG
Species: Homo sapiens
Database: Harmonizome dataset CCLE Cell Line Proteomics
Description: Lung Adenocarcinoma cell line (Cancer Cell Line Encyclopedia)
Link: https://depmap.org/portal/cell_line/LXF289_LUNG
Set type: cell line
Association: gene-cell line associations by differential expression of genes across cell lines
Measurement: protein expression by mass spectrometry

Genes (320):
R3HCC1L, IKZF3, TMLHE, SMAD5, PALMD, NFIA, MYORG, E2F3, RASSF2, SPG21, NELFA, MYO1G, STK11, GNAS, CLIC5, DOCK8, TOPORS, COQ9, TRAK1, ATP5MG, LCP2, BORCS7, ZNF597, SDCBP, DHRS1,
MRPS6, CNOT6, TMEM184B, COA3, RSL24D1, CRELD2, ALPP, TRAPPC1, EDC3, GNAI1, ABR, PLG, CLDND1, DSC2, GLRX, LARP6, ALMS1, BORCS6, CREB1, CNNM2, SLC25A6, POC1B, CFB, SH3BP2, MRPS28,
SUGCT, PAGR1, DPAGT1, SMARCC1, SMNDC1, ORAI1, BLOC1S3, WDR82, UBAP2L, TRIM72, SUGP2, PARP16, SEL1L3, ELMOD2, THAP12, GATA6, SLC4A1AP, SEMA4D, SRSF4, WDR81, RNPS1, CFAP100, XPO5, KRT2, TUBG1,
NUMA1, TCEAL5, ANKRD22, SYTL1, PCBP4, EP300, TCEAL4, GBF1, DHX36, THEM6, SLC67A1, SART1, RPAP3, UGGT1, UQCC1, OTUD6B, ZFR, DYNC2I2, IVL, ABAT, SMC5, NCOA7, DUSP22, MTCH2, MRPS24,
GTSE1, RNF135, RBPJ, BSG, C8orf82, VIL1, PLSCR1, NOVA2, USP24, RPL37, RGS19, HSPA8, ENOPH1, DDX20, EPS8L1, BHLHE40, ZFP36L2, RBM47, POLR1F, VAPB, SKIL, FLRT3, PABPN1, TTC14, RUNX1,
TUBA3C, SLC4A2, ATP5MJ, ENOX1, ALG8, THNSL1, CETN3, LPGAT1, SPRR3, HDAC3, FLI1, PTGR3, RAB11FIP1, AFG1L, DVL1, CCDC97, S100P, S100A11, TXN2, SHPK, GTPBP4, STK36, NDUFB11, POLR2K, BCL2L13,
DCP1A, NSUN7, DDT, SHARPIN, ATP2B1, CISD2, PRKRIP1, ARPC4, ZC3H14, ERGIC2, UPF3A, GALNT7, PEX3, BCL11A, DAP3, PAIP2, UBTD2, LRIG1, RPL12, CIAO2A, PIGK, RANBP3, BARD1, TLCD3A, LUC7L3,
EIF2B5, CWC27, TTC9, TGFBRAP1, NUP58, LBR, ACADVL, CBLL1, ACOT4, RPS10P5, DGLUCY, MEAF6, TRIM44, F2, AKR1B1, LIG3, ATP5ME, ATP5PD, SCD, RHBDF1, PPP3CC, NAALADL2, MEIS1, MTARC2, MTRES1,
BMPR2, CLTB, GXYLT1, CSTA, LLGL2, CMIP, RUVBL1, SMUG1, TOP2B, IFI30, TTYH3, PAIP1, SNRNP70, SNTA1, TPD52, MSANTD2, PAFAH1B1, TBC1D22B, ANXA4, FBXL12, MBD1, ARHGAP42, ARL5B, RPS3, GAPVD1,
PHF14, PUF60, BST2, PICK1, ANKRD10, CHORDC1, SCN11A, NADK2, BABAM2, FBXL15, PAPOLA, BNIP2, MSI2, EPHA2, CA9, PTPN11, P4HA1, DYNLT3, ARGLU1, SSBP3, ATP12A, RPS21, SMARCA1, DTNBP1, SLC25A33,
PPIL2, MPDU1, NOP16, IRF6, SLC27A2, INAVA, STK10, POLR2C, CYB5A, CPVL, IRAK4, GPHN, PICALM, ARHGEF6, PGAM5, EWSR1, RSRC1, NTM, DDRGK1, DRG1, DDX51, PRDM15, RSBN1L, MBL2, NDUFA6,
CYBRD1, RPL13, EDC4, GOLGA2, ENAH, NOP14, DAGLB, UBQLN4, COX7C, CYP20A1, RPL35, ZFAND5, APPL1, MAP1S, TIPIN, STC1, RCHY1, RPL17, POP1, MARCKSL1, RNPC3, FXR1, PIGR, TNFRSF21, SESN2,
KGD4, TPCN1, CLN5, C6orf89, NFYB, FXR2, NDUFA5, LGALS9C, PSMD7, GRSF1, HK1, ACOT8, TUT4, PDSS1, CRELD1, RNF157, GDPGP1, NCBP3, GCHFR, TRIM4
